Organism: Macaca mulatta
Source: Gene Ontology annotations
Aspect: biological process
Evidence codes: IEA electronic annotation

Genes annotated directly (1):
- LIG3 (DNA ligase 3): involved in, IEA

GO term: negative regulation of mitochondrial DNA replication
Any process that decreases the rate, frequency or extent of the process in which new strands of DNA are synthesized in the mitochondrion.
Identifier: GO:0090298
Parent terms: is a regulation of mitochondrial DNA replication; is a negative regulation of mitochondrial DNA metabolic process; is a negative regulation of DNA-templated DNA replication
Regulates: negatively regulates mitochondrial DNA replication
